# KMT2A

Organism: Homo sapiens
Source: Harmonizome dataset Pathway Commons Protein-Protein Interactions
Set type: interacting protein
Association: protein-protein associations from low-throughput or high-throughput protein-protein interaction data
Measurement: association by data aggregation

lysine (K)-specific methyltransferase 2A. This gene encodes a transcriptional coactivator that plays an essential role in regulating gene expression during early development and hematopoiesis. The encoded protein contains multiple conserved functional domains. One of these domains, the SET domain, is responsible for its histone H3 lysine 4 (H3K4) methyltransferase activity which mediates chromatin modifications associated with epigenetic transcriptional activation. This protein is processed by the enzyme Taspase 1 into two fragments, MLL-C and MLL-N. These fragments reassociate and further assemble into different multiprotein complexes that regulate the transcription of specific target genes, including many of the HOX genes. Multiple chromosomal translocations involving this gene are the cause of certain acute lymphoid leukemias and acute myeloid leukemias. Alternate splicing results in multiple transcript variants.[provided by RefSeq, Oct 2010] (NCBI Entrez Gene Database, 4297)

Genes (464):
SMARCB1, TRAK1, RRP1B, RAD50, TUBB3, CROCC, RPS21, MUC3A, RNF111, ATP5F1C, KIF12, BRD10, PPP2R3B, ST6GALNAC6, SBNO2, MTRF1, ACACB, PPIP5K2, PRR11, CDC42EP1, RBM10, FBRSL1, SVIL, HOXA10, MAP1A,
HCFC1, MIDEAS, PDS5B, FASTKD1, TUFM, SUCLG2, SEC11C, EHHADH, AIFM2, SIPA1L3, SET, CDK11B, AFF1, MRGBP, H3C15, SDAD1, RBFOX2, RAB11FIP5, MCF2L2, PPP1R15A, PHF6, CAVIN3, UBA1, ABCA1, SQSTM1,
PDLIM4, SHANK2, ABCA9, PADI2, ETV3, NFIL3, NRDC, TEX10, KALRN, HIRIP3, BICRA, FERMT3, ZZEF1, H1-1, RBM39, SACS, KLF10, ETV6, SKP2, E2F6, FOXC2, ACTC1, SNRPF, H2AZ1, ARK2N,
WIPF1, NKAPD1, AKAP8, PGD, CHAF1B, PREX2, POLG, ASXL1, MRTFA, PAF1, MGA, FZD10, FBRS, E2F4, LCN12, CBX8, MEN1, RPS27L, TAF9, CCDC59, AR, DNAJB12, POLR3A, RPP30, OPHN1,
PSIP1, POP4, PELP1, PRMT1, NAIP, UBC, PIP4K2A, PCGF5, SAP18, SKIC8, MCRS1, ELL, AHNAK2, HAGHL, USP48, PRPF19, BRD2, NUCLEOLIN, GPC4, RYBP, LAS1L, CBX4, TDG, MCTP2, PRG4,
KANSL1, COIL, MLLT3, ARG1, MAGI1, ELFN1, TMPRSS11A, HNRNPC, RPRD2, ARID5B, HADHB, TNFRSF18, MATN4, HOXB5, SETX, DUSP15, PML, IGF2BP2, ALPK3, TNR, SERPINH1, AHNAK, SAMD9L, KMT2C, TENM2,
MLLT1, E2F2, ELOC, CNOT11, CALD1, SYNE1, PRRC2A, ZFHX3, SGO2, CDC73, FOSL2, AJAP1, SDC2, MED12L, INSM1, BACC1, CEP170, CSNK2A1, H3-3A, DCAF7, FOXA1, BPTF, YAF2, ZNF586, DENND6B,
CFL1, PSMC1, DHX58, TRABD2A, NPC1L1, ATP5PO, CSNK2B, KANK2, SRRM1, UBTF, TASP1, ZNF740, CXXC1, RFX7, HSPB1, AP4B1, CTNNB1, ELOB, AFDN, FANCM, TOP1, SAP30BP, TAF6, MAX, CFAP91,
NKAP, CSMD2, ERG, PRKAR1B, C4A, PLRG1, MAP3K1, SENP3, RNF2, ABCB1, EIF3J, TXN, BUB1, HIRA, LEO1, NPTX2, SMTN, SUCLG1, WDR5, PNN, MAP3K5, USP36, HCFC2, LOX, EPC1,
DYNLRB1, FZR1, MCM4, FN1, FASLG, TRAP1, SMARCA5, CLSTN1, RIMS2, MRPL14, IL1B, PRPF31, RING1, ZC3H18, DIRAS2, DPY30, UTP18, PLXNB1, TPH1, AGK, INO80C, JUN, TAF4, EIF3B, NRP1,
LGALS7B, ASH2L, KMT2D, ZNF106, KIAA0319, QPCTL, KAT6A, ZBTB18, TAF7, SQOR, RUVBL2, CACNA1G, ZNF687, ERP44, H3-4, NCOR1, AFF4, HADHA, MUC5AC, RPS2, HDAC1, PCBP2, TUBA4A, MYB, TNS2,
RUNX1, GSK3B, SMYD4, SMC6, XYLT1, DPM1, DDX24, CCNT1, BCR, SDHA, DDX47, SNW1, MTM1, RAG1, NR3C1, MYO1D, IL16, ZNF703, KMT2B, CTBP1, PDHA2, PPA2, CDK9, NOMO2, TPP1,
UQCRFS1, PLEKHH1, H3C2, HK1, RUNX2, KARS1, KCNG3, TAF2, RECQL, ARID4B, LGR4, LRP1B, ATM, LGALS1, CCM2L, CTR9, H2BC14, ARFGAP1, SNRPD2, CYBA, FLNA, BCAS2, H2AC4, PIP4K2C, ADAMTS20,
WDFY3, ERBIN, CDK5RAP2, NUP98, INS, BRWD1, SIN3A, SIRT7, TRPM1, RPS16, KAT8, ATP6V1D, BAHCC1, ATR, CCNL1, PKM, NPR1, PALD1, PSMA3, TEX2, ADNP, GPATCH2, GTPBP4, CDK11A, CDV3,
ZC3H7B, DOT1L, SH3RF1, NCOR2, NAV3, SYMPK, NOLC1, SNX19, CPSF2, DDX51, PSMD2, POLR2A, OTUD4, THRAP3, PPIE, CNTN5, SETD1A, FAF2, MYC, CALCOCO2, PIP4K2B, PLOD2, RRM1, AVP, LIMS1,
RBBP5, MFHAS1, ABRA, PITX2, SLC25A10, MYO18A, ITGAL, CYP2U1, TRRAP, CCNL2, CREBBP, GEMIN5, PHF20, IMMT, USP10, KIF20B, HECW2, EP400, CSNK2A2, ASB2, PAX5, CEP55, GFPT1, PLA2G4A, SDF4,
GTF3C4, TNPO1, DIP2B, MAGEB10, CKAP4, PTBP1, RALGAPA1, CNOT4, KDM6A, XKRX, ZNF541, TP53, ANLN, MAP7D1, SBF1, RPL26L1, PFDN2, TBL2, OXT, PRRC2C, FRMD6, BMI1, FRMPD4, LBX2, FAM117B,
AGPAT1, MIB1, TAF1, DNAH8, UBA52, TCOF1, CENPV, CSF1, CDC26, HSD17B4, RBFA, SPATA31H1, H4C6, CBFB, PCGF3, GPR158, ACACA, MAST4, MAP3K7, DEK, SHE, ZNF354B, WDR82, CLEC11A, DYNC1LI1,
TMEM131L, AUTS2, LUZP1, TUBB6, EXOSC1, DENND3, EFCAB14, CHD8, DACT1, ZBTB40, RUVBL1, CDC5L, GABRR1, OBSCN

Link: http://www.ncbi.nlm.nih.gov/gene/4297
